Q Fever
Homo sapiens, DisGeNET, curated associations

UMLS: C0034362
Class: Disease or Syndrome

Associated genes (5):
- DHCR24 (24-dehydrocholesterol reductase): score 0.30; CTD; 1 papers
- HMGCR (3-hydroxy-3-methylglutaryl-CoA reductase): score 0.30; CTD; 1 papers
- LDLR (low density lipoprotein receptor): score 0.30; CTD; 1 papers
- LSS (lanosterol synthase): score 0.30; CTD; 1 papers
- FLOT1 (flotillin 1): score 0.30; CTD; 1 papers
